# regulation of 3'-UTR-mediated mRNA stabilization

Organism: Homo sapiens
Source: Harmonizome dataset GO Biological Process Annotations 2025
Set type: biological process
Association: gene-biological process associations from curated gene annotations
Measurement: association by literature curation

Genes (9):
ARID5A, ELAVL4, LARP4B, METTL16, QKI, RBM24, TENT4A, TENT4B, ZFP36

Link: http://amigo.geneontology.org/amigo/term/GO:1905868
